Organism: Danio rerio
Source: Alliance of Genome Resources disease annotations
Evidence codes: IEA electronic annotation

Associated genes (1):
- kif1ca (kinesin family member 1C, a): implicated via orthology, IEA based on KIF1C (Hsa)

Disease: spastic ataxia 2
A spastic ataxia that is characterized by cerebellar ataxia, spasticity and peripheral neuropathy in the first two decades of life, has material basis in homozygous mutation in the KIF1C gene on chromosome 17p13.
Identifier: DOID:0050941
Synonyms: spastic ataxia 2, autosomal recessive; SPAX2
Parent terms: is a autosomal recessive disease; is a spastic ataxia; is a hereditary spastic paraplegia
